Organism: Candida albicans SC5314
Source: Gene Ontology annotations
Aspect: molecular function
Evidence codes: IBA biological aspect of ancestor; IDA direct assay

Genes annotated directly (2):
- RAP1 (DNA-binding transcription factor): enables, IDA PMID:20231876; IDA PMID:20008550
- RBF1 (Rbf1p): enables, IDA PMID:9043119

Genes annotated directly: enables, IBA (5):
CAALFM_C401020CA, CAALFM_C700210CA, CAS1, RFA2, YKU80

Further genes annotated to more specific terms (5):
- TBF1 (Tbf1p)
- TEN1 (Ten1p)
- SBP1 (Sbp1p)
- RAD50 (MRX complex DNA-binding subunit)
- RFA1 (replication factor A subunit protein)

GO term: telomeric repeat DNA binding
Any molecular function by which a gene product interacts selectively and non-covalently with a telomeric DNA repeat sequence.
Identifier: GO:0042162
Synonyms: telomeric repeat binding
Parent terms: is a sequence-specific DNA binding
Child terms with annotated genes: double-stranded telomeric DNA binding (2); single-stranded telomeric DNA binding (4)
